MeCP1 complex (human)
Homo sapiens, Enrichr library CORUM

Set type: subunits of a protein complex or assembly
Resource: http://mips.helmholtz-muenchen.de/genre/proj/corum/

Genes (9):
HDAC2 MBD3 MTA2 CHD4 RBBP4 GATAD2B RBBP7 HDAC1 MBD2
